Pathway: sterol regulatory element-binding protein signaling pathway
Species: Homo sapiens
Database: Rat Genome Database Pathway Ontology annotations
Description: The sterol regulatory element-binding protein (SREBP) pathway has important roles in the control of lipid and cholesterol metabolism. SREBPs are sterol-regulated transcription factors that belong to the bHLH family.
Identifier: PW:0000753
Parent terms: is a transcription pathway via transcription factor mediated signaling; is a basic helix-loop-helix signaling pathway
Evidence codes: TAS traceable author statement

Genes annotated directly (7):
- SREBF1 (sterol regulatory element binding transcription factor 1): TAS PMID:19933148
- MBTPS2 (membrane bound transcription factor peptidase, site 2): TAS PMID:19933148
- INSIG2 (insulin induced gene 2): TAS PMID:19933148
- SCAP (SREBF chaperone): TAS PMID:19933148
- MBTPS1 (membrane bound transcription factor peptidase, site 1): TAS PMID:19933148
- INSIG1 (insulin induced gene 1): TAS PMID:19933148
- SREBF2 (sterol regulatory element binding transcription factor 2): TAS PMID:19933148
